Relations of Homo sapiens SLC35E1 in MSigDB transcription factor motif sets, through Pathway Commons

SLC35E1 has its expression controlled by ATF6; CREB1; FOXN1; TFCP2; VDR.